# CID 1540545

Organism: Homo sapiens
Source: DGIdb

Targets (6):
- ALDH1A1 (aldehyde dehydrogenase 1 family member A1): DTC
- MITF (melanocyte inducing transcription factor): DTC
- NFE2L2 (NFE2 like bZIP transcription factor 2): DTC
- NPC1 (NPC intracellular cholesterol transporter 1): DTC
- RAB9A (RAB9A, member RAS oncogene family): DTC
- TP53 (tumor protein p53): DTC
